LINC02380
Homo sapiens, Enrichr library lncHUB lncRNA Co-Expression

Set type: genes whose expression correlates most with the named gene across public RNA-seq samples
Resource: https://amp.pharm.mssm.edu/lnchub/

Genes (100):
- PCDHGA1 (protocadherin gamma subfamily A, 1)
- VWC2L (von Willebrand factor C domain containing 2 like)
- PCDHGC3 (protocadherin gamma subfamily C, 3)
- KCNJ11 (potassium inwardly rectifying channel subfamily J member 11)
- USP46 (ubiquitin specific peptidase 46)
- RND2 (Rho family GTPase 2)
- TMEM151B (transmembrane protein 151B)
- BTBD17 (BTB domain containing 17)
- ASIC1 (acid sensing ion channel subunit 1)
- ACSL6 (acyl-CoA synthetase long chain family member 6)
- MTSS2 (MTSS I-BAR domain containing 2)
- NRXN2 (neurexin 2)
- ZBTB18 (zinc finger and BTB domain containing 18)
- EPN2 (epsin 2)
- GPM6A (glycoprotein M6A)
- DRC5 (dynein regulatory complex subunit 5)
- MMD2 (monocyte to macrophage differentiation associated 2)
- SCD5 (stearoyl-CoA desaturase 5)
- PCDHGA4 (protocadherin gamma subfamily A, 4)
- VGLL3 (vestigial like family member 3)
- PCDHGA10 (protocadherin gamma subfamily A, 10)
- KCNJ10 (potassium inwardly rectifying channel subfamily J member 10)
- NOG (noggin)
- GALNT13 (polypeptide N-acetylgalactosaminyltransferase 13)
- ENHO (energy homeostasis associated)
- PCDHGA5 (protocadherin gamma subfamily A, 5)
- SEPTIN8 (septin 8)
- BAALC (BAALC binder of MAP3K1 and KLF4)
- PCDHGA9 (protocadherin gamma subfamily A, 9)
- SHC3 (SHC adaptor protein 3)
- WASF3 (WASP family member 3)
- PCDHGB2 (protocadherin gamma subfamily B, 2)
- PCDHGC4 (protocadherin gamma subfamily C, 4)
- ZBTB47 (zinc finger and BTB domain containing 47)
- PCDHGA2 (protocadherin gamma subfamily A, 2)
- NPPA (natriuretic peptide A)
- CSPG5 (chondroitin sulfate proteoglycan 5)
- SYT9 (synaptotagmin 9)
- GAREM2 (GRB2 associated regulator of MAPK1 subtype 2)
- SLIT1 (slit guidance ligand 1)
- PCDHGA6 (protocadherin gamma subfamily A, 6)
- HEY1 (hes related family bHLH transcription factor with YRPW motif 1)
- SEZ6 (seizure related 6 homolog)
- VXN (vexin)
- PCDHGB4 (protocadherin gamma subfamily B, 4)
- NLGN3 (neuroligin 3)
- TMC3 (transmembrane channel like 3)
- GPR158 (G protein-coupled receptor 158)
- ZDHHC22 (zDHHC palmitoyltransferase 22)
- ADCYAP1R1 (ADCYAP receptor type I)
- COLGALT2 (collagen beta(1-O)galactosyltransferase 2)
- GRID2 (glutamate ionotropic receptor delta type subunit 2)
- PDZD4 (PDZ domain containing 4)
- PCDHGA11 (protocadherin gamma subfamily A, 11)
- PCDHGC5 (protocadherin gamma subfamily C, 5)
- NCAM2 (neural cell adhesion molecule 2)
- FRMPD3 (FERM and PDZ domain containing 3)
- AMZ1 (archaelysin family metallopeptidase 1)
- PCDHGA12 (protocadherin gamma subfamily A, 12)
- ABAT (4-aminobutyrate aminotransferase)
- PCDHGB3 (protocadherin gamma subfamily B, 3)
- SLC35F1 (solute carrier family 35 member F1)
- RASSF2 (Ras association domain family member 2)
- HSF2BP (heat shock transcription factor 2 binding protein)
- MAPT (microtubule associated protein tau)
- APC2 (APC regulator of Wnt signaling pathway 2)
- KCNIP1 (potassium voltage-gated channel interacting protein 1)
- PHYHIPL (phytanoyl-CoA 2-hydroxylase interacting protein like)
- RAB31 (RAB31, member RAS oncogene family)
- AMER2 (APC membrane recruitment protein 2)
- PCDHGB7 (protocadherin gamma subfamily B, 7)
- LRRC4C (leucine rich repeat containing 4C)
- FCHSD2 (FCH and double SH3 domains 2)
- KCNH7 (potassium voltage-gated channel subfamily H member 7)
- ZNF843 (zinc finger protein 843)
- GRIA1 (glutamate ionotropic receptor AMPA type subunit 1)
- FAM168A (family with sequence similarity 168 member A)
- ALDOC (aldolase, fructose-bisphosphate C)
- LRRTM3 (leucine rich repeat transmembrane neuronal 3)
- LHFPL3 (LHFPL tetraspan subfamily member 3)
- CADM2 (cell adhesion molecule 2)
- TRIM67 (tripartite motif containing 67)
- SCRT1 (scratch family transcriptional repressor 1)
- SLAIN1 (SLAIN family member 1)
- RASL10A (RAS like family 10 member A)
- GDAP1L1 (ganglioside induced differentiation associated protein 1 like 1)
- NRXN1 (neurexin 1)
- PCDHGB6 (protocadherin gamma subfamily B, 6)
- TNK2 (tyrosine kinase non receptor 2)
- PCDHGB5 (protocadherin gamma subfamily B, 5)
- LDLRAD3 (low density lipoprotein receptor class A domain containing 3)
- KCNIP2 (potassium voltage-gated channel interacting protein 2)
- CACNG4 (calcium voltage-gated channel auxiliary subunit gamma 4)
- PCDHGB1 (protocadherin gamma subfamily B, 1)
- CXXC4 (CXXC finger protein 4)
- CACNG2 (calcium voltage-gated channel auxiliary subunit gamma 2)
- ATP6V1G2 (ATPase H+ transporting V1 subunit G2)
- PEA15 (proliferation and apoptosis adaptor protein 15)
- PCDHGA3 (protocadherin gamma subfamily A, 3)
- FEZ1 (fasciculation and elongation protein zeta 1)
